# extracellular exosome assembly

Organism: Rattus norvegicus
Source: Gene Ontology annotations
Aspect: biological process
Evidence codes: ISO sequence orthology; ISS sequence or structural similarity

The aggregation, arrangement and bonding together of a set of components to form an extracellular vesicular exosome, a membrane-bounded vesicle that is released into the extracellular region by fusion of the limiting endosomal membrane of a multivesicular body with the plasma membrane. Exosomes are defined by their size, which generally ranges from 30 nm to 100 nm.

Genes annotated directly (1):
- Cd34 (CD34 molecule): involved in, ISS; ISO

Identifier: GO:0071971
Synonyms: extracellular vesicular exosome assembly
Parent terms: is a vesicle organization; is a organelle assembly; part of extracellular exosome biogenesis
